Bacterial Endocarditis
Homo sapiens, Harmonizome dataset DisGeNET Gene-Disease Associations

A bacterial infection of the endocardium, the inner layer of the heart, which usually involves the heart valves. (Human Phenotype Ontology, HP_0006689)

Link: https://www.disgenet.org/browser/0/1/0/C0014121
Set type: disease
Association: gene-disease associations curated from genetic association studies
Measurement: genetic association by data aggregation from genome-wide association and other genetic association studies

Genes (64):
ABCG2, ACE, ADAMTS13, APOA1, AQP9, ARSD, CALCA, CASP9, CCDC6, CCL2, CCL4, CHPT1, CNMD, CRELD1, CRP, CYP4V2, DHDDS, DNASE1, ENO1, F2, F3, F5, FCGR2A, FN1, GAPDH,
GATA4, GATA6, GPI, ICAM1, IL10, IL1B, IL23A, IL6, INSRR, ITGA2B, ITGB3, LBP, MANEA, MAVS, MCF2L2, MMP12, MTM1, NLRP6, NR2F2, PCYT1A, PLG, PRKAR1A, PTH, S100A11, SELE,
SERPINA5, SERPINH1, SLC9A6, SMUG1, SSRP1, TLR1, TLR2, TLR4, TLR6, TNF, TREM1, TYROBP, UROD, VWF
